M.vrpap
Caenorhabditis elegans, WormBase anatomy annotations

Post-embryonic cell of pedigree M.vrpap.

Identifier: WBbt:0007202
Parent terms: is a post-embryonic cell; is a body wall muscle cell from M lineage; is a VLR

Genes expressed here (3):
- lin-12 (lin-12/Notch intracellular domain): WBPaper00002277
- sem-2 (Transcription factor sem-2): WBPaper00038130
- fozi-1 (Formin-homology and zinc finger domains protein 1): WBPaper00028855
